Gene set: RPL18A
Species: Saccharomyces cerevisiae
Database: YeastEnrichr library PPI Hubs BioGRID 2018
Set type: interaction partners of the named gene

Genes (83):
GFA1, DHH1, MMS22, KAP123, TIF5, PRT1, SSB2, RPL36B, MIS1, KAP95, UBC, NOC4, GIS2, NOG2, VID24, ORC1, SRO9, URA2, TUB2, UBP10, TMA108, TUB3, TIF6, RPL20A, VAM6,
DPS1, RPL4A, TOM1, RRP5, SLF1, RPB4, RPL4B, PAT1, SNL1, BRE5, RPB3, ARX1, SSA1, ESF2, THS1, PSA1, NOP4, RPS4A, RPL10, YGR130C, RPA135, PUF3, RPP0, RPL7A, EFT1,
ASC1, NOG1, MAK21, RPS3, SCP160, MTR4, RKR1, RPL16A, SPB4, TFB5, DED1, RQC1, RAI1, BFR1, ILV1, RPL3, MRT4, RPL13B, NUG1, NSA2, NOC2, RIX1, HSP82, RPL27A, RPF2,
ECM29, RPL5, RPS1B, RPL2A, UBP3, TMA46, SEC31, RRP17
